# glutamate-5-semialdehyde dehydrogenase (NADP+) activity

Organism: Escherichia coli K-12
Source: Gene Ontology annotations
Aspect: molecular function
Evidence codes: IBA biological aspect of ancestor; IDA direct assay; IEA electronic annotation

Catalysis of the reaction: L-glutamate 5-semialdehyde + NADP+ + phosphate = L-glutamyl 5-phosphate + H+ + NADPH.

Genes annotated directly (1):
- proA (glutamate-5-semialdehyde dehydrogenase): enables, IDA PMID:6319365; IDA PMID:6337636; IDA PMID:7034716; IDA PMID:7035170; 2 more

Identifier: GO:0004350
Synonyms: glutamate-phosphate reductase activity; glutamylphosphate reductase activity
Parent terms: is a oxidoreductase activity, acting on the aldehyde or oxo group of donors, NAD or NADP as acceptor
